# T helper cell, Kidney, Renal Cell Carcinoma

Organism: Homo sapiens
Source: CellMarker 2.0
Tissue: Kidney
Condition: Renal Cell Carcinoma

Marker genes (8):
- CD40LG (CD40 ligand): experiment (PMID 30093597)
- IL32 (interleukin 32): experiment (PMID 30093597)
- TRBC2 (T cell receptor beta constant 2): experiment (PMID 30093597)
- CCR6 (C-C motif chemokine receptor 6): experiment (PMID 30093597)
- CD52 (CD52 molecule): experiment (PMID 30093597)
- IL7R (interleukin 7 receptor): experiment (PMID 30093597)
- CD3D (CD3 delta subunit of T-cell receptor complex): experiment (PMID 30093597)
- TRAC (T cell receptor alpha constant): experiment (PMID 30093597)

Cell Ontology: CL:0000912
Papers: Single-cell transcriptomes from human kidneys reveal the cellular identity of renal tumors. Science (New York, N.Y.) 2018 (PMID 30093597)
